KLHL7
Homo sapiens, miEAA, NPInter mature

microRNAs (42):
- hsa-miR-378c
- hsa-miR-142-3p
- hsa-miR-378f
- hsa-miR-376a-3p
- hsa-miR-520d-5p
- hsa-miR-20b-3p
- hsa-miR-302a-3p
- hsa-miR-520c-3p
- hsa-miR-520a-5p
- hsa-miR-302e
- hsa-miR-378b
- hsa-miR-224-5p
- hsa-miR-378h
- hsa-miR-125b-5p
- hsa-miR-10b-3p
- hsa-miR-520f-3p
- hsa-miR-422a
- hsa-miR-378e
- hsa-miR-519d-3p
- hsa-miR-10a-3p
- hsa-miR-181b-3p
- hsa-miR-125a-3p
- hsa-miR-372-3p
- hsa-miR-378a-5p
- hsa-miR-302d-3p
- hsa-miR-106b-3p
- hsa-miR-520b-3p
- hsa-miR-5590-3p
- hsa-miR-223-3p
- hsa-miR-302b-3p
- hsa-miR-371a-3p
- hsa-miR-526b-3p
- hsa-miR-487a-3p
- hsa-miR-378i
- hsa-miR-378d
- hsa-miR-520e-3p
- hsa-miR-154-3p
- hsa-miR-4319
- hsa-miR-373-3p
- hsa-miR-106a-3p
- hsa-miR-376b-3p
- hsa-miR-93-3p
